GO term: protein localization to lysosome
Species: Drosophila melanogaster
Database: Gene Ontology annotations
Description: A process in which a protein is transported to, or maintained in, a location within a lysosome.
Identifier: GO:0061462
Parent terms: is a protein localization to vacuole
Child terms with annotated genes: protein targeting to lysosome (7); neurotransmitter receptor transport, postsynaptic endosome to lysosome (1)
Aspect: biological process
Evidence codes: ISS sequence or structural similarity

Genes annotated directly (1):
- Lamtor4 (Late endosomal/lysosomal adaptor, MAPK and MTOR activator 4): involved in, ISS

Further genes annotated to more specific terms (8):
- car (carnation)
- dor (deep orange)
- g (garnet)
- Lerp (lysosomal enzyme receptor protein)
- p (pink)
- Pi3K59F (Phosphatidylinositol 3-kinase 59F)
- Su(dx) (Suppressor of deltex)
- Uvrag (UV-resistance associated gene)
